# regulation of carbon utilization

Organism: Schizosaccharomyces pombe
Source: Gene Ontology annotations
Aspect: biological process
Evidence codes: IMP mutant phenotype

Any process that modulates the frequency, rate, or extent of carbon utilization.

Genes annotated directly (1):
- aly3 (arrestin-related substrate adaptor Aly3): involved in, IMP (happens during cellular response to nitrogen starvation) PMID:34028542

Identifier: GO:0043609
Parent terms: is a regulation of response to nutrient levels
Regulates: regulates carbon utilization
